Organism: Homo sapiens
Source: Human Phenotype Ontology gene annotations

Genes with this phenotype in their diseases (5):
- LMNA (lamin A/C): Emery-Dreifuss muscular dystrophy 2, autosomal dominant (OMIM:181350, 13/41); congenital muscular dystrophy due to LMNA mutation (OMIM:613205, 3/5)
- MYH7 (myosin heavy chain 7): myopathy, myosin storage, autosomal recessive (OMIM:255160); myopathy, myosin storage, autosomal dominant (OMIM:608358)
- PLEKHG5 (pleckstrin homology and RhoGEF domain containing G5): neuronopathy, distal hereditary motor, autosomal recessive 4 (OMIM:611067)
- POMT2 (protein O-mannosyltransferase 2): POMT2-related limb-girdle muscular dystrophy R14 (ORPHA:206559, occasional)
- TRPV4 (transient receptor potential cation channel subfamily V member 4): scapuloperoneal spinal muscular atrophy, autosomal dominant (OMIM:181405)

Phenotype: Scapuloperoneal amyotrophy
Muscular atrophy in the distribution of shoulder girdle and peroneal muscles.
Identifier: HP:0003697
Synonyms: Scapuloperoneal atrophy
Parent terms: is a Skeletal muscle atrophy
